Organism: Homo sapiens
Source: Comparative Toxicogenomics Database

Marker or mechanism genes (41):
- CD8A (CD8 subunit alpha): PMID 17950725
- CDKN1A (cyclin dependent kinase inhibitor 1A): PMID 35303175
- CDKN2A (cyclin dependent kinase inhibitor 2A): PMID 35303175
- CRP (C-reactive protein): PMID 29329563
- CXCL1 (C-X-C motif chemokine ligand 1): PMID 23099361
- CXCL2 (C-X-C motif chemokine ligand 2): PMID 23099361
- CXCL8 (C-X-C motif chemokine ligand 8): PMID 15337792, 23099361, 28864214
- CYP1A1 (cytochrome P450 family 1 subfamily A member 1): PMID 19022366
- CYP1A2 (cytochrome P450 family 1 subfamily A member 2): PMID 20797314
- DSP (desmoplakin): PMID 28166215
- EEFSEC (eukaryotic elongation factor, selenocysteine-tRNA specific): PMID 28166215
- ELN (elastin): PMID 25106431
- EPHX1 (epoxide hydrolase 1): PMID 9288046
- FAM13A (family with sequence similarity 13 member A): PMID 20173748, 28166215
- FOXO3 (forkhead box O3): PMID 23099361
- HDAC2 (histone deacetylase 2): PMID 15337792, 18421014
- HIF1A (hypoxia inducible factor 1 subunit alpha): PMID 26752192
- HMOX1 (heme oxygenase 1): OMIM 606963
- HTR2A (5-hydroxytryptamine receptor 2A): PMID 22048642
- ICAM1 (intercellular adhesion molecule 1): PMID 29329563
- IL6 (interleukin 6): PMID 28864214, 29329563, 31349846
- KLF5 (KLF transcription factor 5): PMID 30639269
- LCN1 (lipocalin 1): PMID 28381600
- MIF (macrophage migration inhibitory factor): PMID 26752192
- MIR218-2 (microRNA 218-2): PMID 28864214
- MMP14 (matrix metallopeptidase 14): PMID 19661247
- MMP9 (matrix metallopeptidase 9): PMID 19299917
- MTCL1 (microtubule crosslinking factor 1): PMID 28166215
- NOS2 (nitric oxide synthase 2): PMID 21843929
- NOS3 (nitric oxide synthase 3): PMID 21843929
- RAPGEF3 (Rap guanine nucleotide exchange factor 3): PMID 22363678
- SERPINA1 (serpin family A member 1): PMID 16278826, 25579632
- SFTPD (surfactant protein D): PMID 28166215
- SOD3 (superoxide dismutase 3): PMID 16399992, 16467073
- TGFB1 (transforming growth factor beta 1): PMID 16365456, 31349846
- TNF (tumor necrosis factor): PMID 15337792, 29497291
- TNFRSF8 (TNF receptor superfamily member 8): PMID 29984229
- TNFSF8 (TNF superfamily member 8): PMID 29984229
- TNNT2 (troponin T2, cardiac type): PMID 18068611
- TP53 (tumor protein p53): PMID 17274270
- TRPV4 (transient receptor potential cation channel subfamily V member 4): PMID 21245013

Disease: Pulmonary Disease, Chronic Obstructive
Identifier: MESH:D029424
